Organism: Homo sapiens
Source: Harmonizome dataset CCLE Cell Line Gene Expression Profiles
Set type: cell line
Association: gene-cell line associations by differential expression of gene across cell lines
Measurement: gene expression by microarray

High expression (442):
ELAPOR1, SOWAHA, GRIK1-AS2, PANK3, HARS2, INSYN1, ISOC1, CCDC87, HCG18, KCNE2, LAMTOR5, IRX5, FABP7, C5AR2, TAF11, SPOPL, ATP5PB, DDX20, KIFC2, REEP5, POLD3, SEPTIN8, ZMAT2, ARHGEF37, TMEM167B,
UBTD2, TENT5B, NCAM2, ZNF398, PPM1J, GNAI3, CYP4Z2P, CDSN, IL20, LOC401052, ZNF615, S100A13, ZNF778, SCP2D1, ANKRD30A, GPC5, ANKRD30B, RUSC1, CSAD, LOC339166, GOLGA7, ELOVL2, SEC14L2, INPP5J, LOC100506207,
RARA, ZCCHC10, BLTP3A, PGBD4, MARCHF5, SPDEF, CYP4F8, GLO1, KIAA0232, NDUFAF1, WDR77, FGFR4, RNF169, MALAT1, ZNF630, GON4L, DEFB132, PRDM4, FBXO9, SDHC, ZNF425, BPIFA4P, RAP1A, ZC2HC1A, EDF1,
POLB, MRPL41, CACNB3, FREM2, NPVF, NHERF1, LARGE1, KITLG, KMT5B, GNAT2, EFHD1, PAXX, GHR, FNBP1L, TMTC3, PRLR, THRSP, AR, H2BC14, DNAJC1, ITPK1-AS1, RANBP3L, GDAP2, KDM4B, GSTM4,
RNPC3, NINJ1, RBM22, HSPB8, MICOS10, XRRA1, STRIP1, GATA3, LOC401442, TRIM45, TPRN, VDAC3, ZFP2, IGFBP5, ARRDC1, ZNF652, NPDC1, DEGS2, MAGI3, PGR, GABRA6, RAB24, NAT1, AKTIP, MAPK9,
SAR1B, CDC42SE1, ZDHHC8BP, GUCY2D, CRABP1, CREB3L4, ZNF555, CYP4F22, PVALB, GSTM3, FKBPL, CLCC1, MCCC2, JTB, CDC73, PDPK1, ANXA9, ZNF552, SNAPIN, CARNS1, CARD14, CRYM, FAM114A2, SCGB2A2, B4GALNT2,
ING2, CSNK1A1, TMEM203, PCDHA10, LOC100505658, LOC93622, PYDC1, DCLRE1B, TRIM24, AKR7A2, ABCC5, UQCRQ, C16orf78, ARHGEF38, GCC1, TMEM72-AS1, UTP14C, PCBP1-AS1, PRR14L, ABAT, HEATR4, ZFP62, EAF1, SEC16A, MFN2,
SLC24A3, ZSCAN16, ZFTRAF1, SAYSD1, C5orf24, GREB1L, ETNK2, SLC39A11, SERTAD4, SLC16A14, UBE2B, CATSPER3, CCR8, FOXH1, DIO1, INHBB, FBXO38, LEO1, DPH7, MUS81, BTBD9, EIF1AD, FHIP1A, GRIK1, SLC27A3,
ZG16, ZNF350, GSTCD, CDC23, MUCL1, PARD6B, ASH1L, LTAP1, FAM120AOS, EFCAB6, NSD1, ELF2, ARF5, RNF14, ZNF354A, ADRA2A, TRPS1, SCAI, GUCY1B2, PXMP4, ERLIN2, PITX1, SLC25A48, KRTAP3-2, ZNF324B,
RHOB, NRBP2, ADAMTS19, IGSF5, TYW2, GPAT4, YY1AP1, CCDC149, PELI3, LRP2, TUBGCP4, CRNDE, TRIM40, H4C8, HNRNPAB, WHR1, FBXW2, ABCC11, LINC00593, FYB2, MYH1, SETD6, NSD3, CES4A, DBT,
SSTR2, MORC2, ZNF835, SERPINC1, CYP4B1, CENPL, INTS6, LRRC1, GNMT, LURAP1L, MGST3, SCIN, SMAD5, LETM1, LSM1, MAPK15, PIGZ, SLC22A5, TP53BP1, ZNF16, PSMA5, TOP6BL, VAV3, CBY1, ZG16B,
ADAD1, F12, WDR3, EPN3, PGLYRP2, VWA8, DDAH2, DSCAM-AS1, TEX9, TIGD5, NAALADL2, OAZ3, AMFR, TAS2R13, MRS2, ACBD6, FAM110B, RABL3, SCGB1D2, LOC692247, CEPT1, F7, CAMSAP3, NME3, TMC2,
VANGL1, ODF4, BNIPL, CDH10, H2BC5, TOR1AIP2, EMC4, ATF7, BRD8, PHPT1, TFAP2A, CACNG1, NAAA, LRRC57, ZNF862, PAK6-AS1, PLA2G4C, RNASEH2C, ESR1, SLC35A3, H3C4, TMEM14A, RETREG1, TNR, ZNF816,
KAT6A, ZSCAN32, ULK4, LCMT2, C6orf47, MINDY1, RAB3D, DYNLRB2, FRS2, GREB1, ASH2L, ALDH3B2, HAGHL, RGL2, LMTK3, NICOL1, PPP1R3D, CASTOR1, TRERF1, F13B, ALAD, SURF1, GPR22, TRIM50, CELSR1,
VPS52, FSIP1, FGD3, HOXC13, CD300LG, DNPH1, TMEM86A, TRIL, TMEM192, MAPDA, AHCYL1, CFAP61, GINS4, IRX3, SUSD3, ZBTB9, RBMXL2, PDCD4, DCPH1, TMEM252, GGTA1P, RIBC1, PNPLA7, RDH16, TCEA3,
TBC1D9B, CARD19, RBL2, TESMIN, ACOT4, ACACB, SLC25A41, CFL1, METTL6, MRTFB, GDPD3, PIGW, PDRG1, CHCHD4, ATOSA, KLHDC9, CACNG4, GEMIN8, BAG3, CSNK2B, COLQ, ENPP5, MAFB, SNX18, YBX2,
PPP1R37, PSRC1, MOBP, MPP3, MIIP, BOD1L2, RNASE11, C20orf204, RRP36, FAM8A1, GPATCH4, UBL3, FAM227B, SMPDL3A, FLAD1, TRIM39, SCGB2A1, PLCH1, ZFYVE19, MTERF4, ACTL9, PEX11G, BLVRA, DGKH, PTCHD1,
UBE2D2, LOC100128176, INTS12, TBX4, ZFP41, DENND2D, KLHL31, PPT1, XBP1, ZNF252P, SPTSSB, LRRC72, MICA, HDAC3, MAN1A2, EPB42, CHMP2A

Low expression (147):
BRD7, TENT4B, JRKL, SERPINB11, PRKAA1, PRNP, RNF145, LIM2, FOXS1, SNRK, TSPAN3, KCNC4, NT5C2, RNF10, CASP9, RPS6KA3, PELI1, WDR6, CCDC82, FAM135A, USP11, TECPR1, TMEM101, ATOH7, BACH1,
SLC9A6, AKR1B1, UBE4B, KHNYN, MAPRE2, HSD17B11, NSMCE3, ABHD14A, ELAC1, PRPF8, C12orf43, MT3, BAG2, NMI, GOLT1B, PAFAH1B2, KLHL2, CDC50A, RBMXL1, USP33, INPPL1, VEGFB, ANKRD33, ST6GALNAC4, SLC15A4,
B4GALT5, LYG2, TRAV23DV6, SOST, ATP11B, LOC100507353, ELOVL6, BBX, AACS, PRKD3, PBX3, CFLAR, MAFG, TMEM123, ECHDC1, GCN1, UBR4, BICD1, UQCC5, ARL2, CNP, CLNS1A, DDIT3, PCDH11Y, MTMR2,
IGHV1-2, GCSAML, TKFC, MRPL48, SDHAF3, BLMH, POGLUT3, TBC1D1, PM20D2, CDH19, KRABD1, C9orf43, ATXN7, GOLGA8A, BRI3, LDHB, MGAT2, DDB2, TKT, PKIG, DBH, LPIN2, IGLL1, FYRD1, SNX30,
DOK1, DNAJB4, SH3GLB1, RPTOR, GANAB, KPNA5, TRIM68, LOC100507424, GADD45A, PREP, TXNRD1, SGPP1, PPP1R9B, PGM1, PDZD8, CCNYL1, NXNL2, LDAH, PKN2, CACNA2D3, PLK3, AGPS, FAU, SP140L, CFL2,
PRKDC, APOBEC3C, HYI, MARCKS, SPTBN1, CAPN1, CBR3, PDIA6, MLEC, CCDC28A, BASP1-AS1, C2CD5, CKAP5, NCAPD2, SCARNA2, CCDC15, KCNIP2, SLC9B2, MYOM1, GLRX, OR51I2, ARHGEF40

Gene set: CAMA1
